Cell type: Anterior hindbrain cell, Brain
Species: Homo sapiens
Database: CellMarker 2.0
Papers: Identification of Embryonic Neural Plate Border Stem Cells and Their Generation by Direct Reprogramming from Adult Human Blood Cells. Cell stem cell 2019 (PMID 30581079)
Tissue: Brain
Condition: normal

Marker genes (4):
- GBX2 (gastrulation brain homeobox 2): experiment (PMID 30581079)
- HOXA2 (homeobox A2): experiment (PMID 30581079)
- HOXB2 (homeobox B2): experiment (PMID 30581079)
- IRX3 (iroquois homeobox 3): experiment (PMID 30581079)
